microRNA set: NONHSAG031837
Species: Homo sapiens
Database: miEAA, NPInter mature

microRNAs (17):
- hsa-miR-103a-2-5p
- hsa-miR-129-5p
- hsa-miR-130a-3p
- hsa-miR-130b-3p
- hsa-miR-142-3p
- hsa-miR-15b-5p
- hsa-miR-16-1-3p
- hsa-miR-186-3p
- hsa-miR-193b-3p
- hsa-miR-195-3p
- hsa-miR-28-3p
- hsa-miR-424-5p
- hsa-miR-497-3p
- hsa-miR-503-3p
- hsa-miR-5590-3p
- hsa-miR-665
- hsa-miR-876-5p
